TXNRD1 (Homo sapiens): relations recorded in curated interaction databases

TXNRD1 interacts with AGR2 (BioGRID) [PMID 30575818]; ALDH1B1 (BioGRID) [PMID 35831314]; ANXA2 (BioGRID) [PMID 35831314]; APEX1 (BioGRID) [PMID 15824742, 22863883]; AR (BioGRID) [PMID 32814769]; BAG5 (BioGRID) [PMID 32850835]; BPHL (BioGRID) [PMID 31536960]; BRD4 (BioGRID) [PMID 32416067]; CARS1 (BioGRID) [PMID 35831314]; CAV1 (IntAct) [PMID 19820694]; CBL (BioGRID) [PMID 36470425]; CCNF (BioGRID) [PMID 36114006]; CDO1 (IntAct/BioGRID) [PMID 28514442, 33961781]; COPS5 (BioGRID) [PMID 31950832]; CPOX (BioGRID) [PMID 35831314]; CRYZ (BioGRID) [PMID 22863883]; CUL3 (BioGRID) [PMID 35831314]; DDX17 (BioGRID) [PMID 35831314]; DDX6 (BioGRID) [PMID 35831314]; DMRTC2 (IntAct/BioGRID) [PMID 21988832]; DYNC1LI1 (BioGRID) [PMID 22939629]; EFTUD2 (BioGRID) [PMID 28515276]; EIF4B (BioGRID) [PMID 35831314]; ELAVL1 (BioGRID) [PMID 19322201, 35831314]; ESR1 (IntAct/BioGRID) [PMID 15199063, 26389696].
TXNRD1 interacts with ESR2 (IntAct/BioGRID) [PMID 15199063]; FBXL4 (BioGRID) [PMID 33961781]; FKBP5 (BioGRID) [PMID 35831314]; FZR1 (BioGRID) [PMID 33306668]; GART (BioGRID) [PMID 35831314]; GLRX2 (BioGRID/HPRD) [PMID 14676218]; GSK3B (BioGRID) [PMID 30711629]; H1-4 (BioGRID) [PMID 35831314]; HCFC1 (BioGRID) [PMID 35831314]; HERC5 (BioGRID) [PMID 16815975]; HK1 (BioGRID) [PMID 31536960]; HNF4A (BIND) [PMID 14988562]; HNRNPA3 (BioGRID) [PMID 35831314]; HSP90AB1 (BioGRID) [PMID 35831314]; HSPA1A (BioGRID) [PMID 32687490]; HSPA1B (BioGRID) [PMID 32687490]; HSPA5 (BioGRID) [PMID 22863883]; HSPA7 (BioGRID) [PMID 32687490]; HSPA9 (BioGRID) [PMID 35831314]; HSPD1 (BioGRID) [PMID 35831314]; IPO5 (BioGRID) [PMID 22863883]; ISG15 (BioGRID) [PMID 16009940]; KRT18 (BioGRID) [PMID 35831314]; LINC01554 (BioGRID) [PMID 30809309]; MAPT (IntAct) [PMID 35063084].
TXNRD1 interacts with MARCHF6 (BioGRID) [PMID 32614325]; NAE1 (BioGRID) [PMID 22863883]; NAPRT (BioGRID) [PMID 26344197]; NCOA2 (IntAct) [PMID 15199063]; NNT (BioGRID) [PMID 31536960]; NTRK1 (BioGRID) [PMID 25921289]; NUDCD1 (IntAct) [PMID 29021621]; OLA1 (BioGRID) [PMID 22863883]; PAICS (BioGRID) [PMID 35831314]; PAPSS2 (BioGRID) [PMID 22863883]; PDIA6 (IntAct/BioGRID) [PMID 26186194, 28514442, 33961781]; PDLIM5 (BioGRID) [PMID 35831314]; PLEKHA4 (BioGRID) [PMID 31091453]; PLOD1 (BioGRID) [PMID 35831314]; PLS3 (BioGRID) [PMID 22939629]; PNPO (BioGRID) [PMID 26344197]; POU2F1 (BioGRID) [PMID 10383413]; POU2F2 (BioGRID) [PMID 10383413]; PPP1R16A (IntAct/BioGRID/HPRD) [PMID 16169070]; PRKN (BioGRID) [PMID 35256949]; PSMA4 (BioGRID) [PMID 35831314]; PSMD12 (BioGRID) [PMID 35831314]; PYGB (BioGRID) [PMID 35831314]; RBM4B (BioGRID) [PMID 35831314]; RP2 (IntAct/BioGRID) [PMID 26186194, 28514442, 33961781].
TXNRD1 interacts with RPIA (BioGRID) [PMID 26344197]; RRBP1 (BioGRID) [PMID 35831314]; S100A2 (BioGRID) [PMID 35831314]; SAMHD1 (BioGRID) [PMID 35831314]; SEM1 (BioGRID) [PMID 24515614]; SF3B3 (BioGRID) [PMID 22939629]; SHMT2 (BioGRID) [PMID 31536960]; SLC25A12 (BioGRID) [PMID 31536960]; SMAD4 (BioGRID) [PMID 31932471]; SPTAN1 (BioGRID) [PMID 35831314]; STIP1 (BioGRID) [PMID 35831314]; SUGT1 (BioGRID) [PMID 35831314]; SWSAP1 (IntAct) [PMID 31665741]; TAF1 (BIND) [PMID 12808131]; THOP1 (BioGRID) [PMID 26344197, 35831314]; THRA (IntAct/BioGRID) [PMID 15199063]; TNPO1 (BioGRID) [PMID 22863883]; TP53 (BioGRID) [PMID 15824742]; TPD52L2 (BioGRID) [PMID 22939629]; TRIM25 (BioGRID) [PMID 26344197, 29117863, 35831314]; TRIM67 (BioGRID) [PMID 36215168]; TUBA1C (BioGRID) [PMID 22863883]; TUBA4A (BioGRID) [PMID 22863883]; TUBB (BioGRID) [PMID 22863883]; TXNDC17 (BioGRID/HPRD) [PMID 14607844, 22939629].
TXNRD1 interacts with TXNIP (HPRD) [PMID 9207062]; TXNRD2 (IntAct/BioGRID) [PMID 28514442, 33961781]; UBC (BioGRID) [PMID 33141564]; UBE2M (BioGRID) [PMID 28581483]; UBXN1 (BioGRID) [PMID 22863883]; VCP (BioGRID) [PMID 35562734]; ZDHHC5 (IntAct) [PMID 31402609].